Organism: Caenorhabditis elegans
Source: WormBase anatomy annotations

Genes expressed here (22):
- dkf-2 (Serine/threonine-protein kinase dkf-2): WBPaper00035080
- glr-4 (GLutamate Receptor family (AMPA)): WBPaper00004567; WBPaper00060815
- flp-21 (GLGPRPLRF-amide): WBPaper00033058; WBPaper00050713 | enriched, WBPaper00065841
- ceh-13 (Homeobox protein ceh-13): WBPaper00060123 | enriched, WBPaper00065841
- pdf-1 (Pigment dispersing factor homolog pdf-1): WBPaper00041718; WBPaper00060815 | enriched, WBPaper00065841
- dop-5 (G-protein coupled receptors family 1 profile domain-containing protein): WBPaper00050525
- cam-1 (Tyrosine-protein kinase receptor cam-1): WBPaper00003851
- flp-8 (FMRF-Like Peptide): uncertain, WBPaper00024197
- avr-15 (Ig-like domain-containing protein;Neurotransmitter-gated ion-channel transmembrane domain-containing protein): WBPaper00002920
- ncs-1 (Neuronal calcium sensor 1): WBPaper00004666; WBPaper00050713
- flp-5 (GAKFIRF-amide): WBPaper00003889; WBPaper00024197; WBPaper00050713 | enriched, WBPaper00065841
- flp-1 (SQPNFLRF-amide): WBPaper00024197
- sax-7 (Fibronectin type-III domain-containing protein;Neuroglian)
- malt-1 (Mucosa-associated lymphoid tissue lymphoma translocation protein 1): WBPaper00059609
- lin-41 (Protein lin-41): WBPaper00061922
- sax-3 (Protein sax-3): WBPaper00002997; WBPaper00060815
- npr-1 (Neuropeptide receptor npr-1): WBPaper00005512; WBPaper00033058; WBPaper00050713 | enriched, WBPaper00065841
- unc-7 (Innexin;Innexin unc-7): WBPaper00034741
- glr-5 (GLutamate Receptor family (AMPA)): WBPaper00004567 | enriched, WBPaper00065841
- unc-86 (Transcription factor unc-86): WBPaper00001357; WBPaper00060123; WBPaper00060815 | enriched, WBPaper00065841
- srab-12 (Serpentine Receptor, class AB (class A-like)): WBPaper00024667
- goa-1 (Guanine nucleotide-binding protein G(o) subunit alpha): WBPaper00002141

Genes expressed here: WBPaper00050664 (4):
- ilcr-2 (Interleukin cytokine receptor-related protein 2)
- pik-1 (Pelle-like serine/threonine-protein kinase pik-1)
- ilcr-1 (Interleukin cytokine receptor-related protein 1)
- nfki-1 (ANK repeat-containing protein nipk-1)

Genes expressed here: WBPaper00060123 (16):
- ceh-100 (Homeobox domain-containing protein)
- ceh-20 (Homeobox protein ceh-20)
- ceh-21 (Homeobox protein ceh-21)
- ceh-30 (Homeobox protein ceh-30)
- ceh-38 (Homeobox protein ceh-38;One cut domain family member)
- ceh-39 (Homeobox protein ceh-39)
- ceh-41 (Homeobox domain-containing protein)
- ceh-44 (Homeobox protein cut-like ceh-44)
- ceh-48 (One cut domain family member)
- ceh-58 (Homeobox domain-containing protein)
- ceh-74 (Homeobox domain-containing protein)
- ceh-82 (Homeobox domain-containing protein)
- ceh-88 (Homeobox domain-containing protein)
- ceh-89 (Homeodomain-only protein)
- unc-62 (Homeobox protein unc-62)
- zag-1 (Zinc finger E-box-binding homeobox protein zag-1)

Genes expressed here: enriched, WBPaper00065841 (193):
acbp-7, ace-3, acr-21, acy-2, AH9.6, aqp-5, asic-1, best-19, C04F12.7, C06E7.2, C07F11.2, C08G5.6, C09E7.10, C16B8.4, C16D9.8, C16D9.9, C17H1.1, C25A6.1, C30A5.4, C30G12.11, C34B4.3, C34F6.11, C37A5.11, C38C10.3, C39D10.11,
C54H2.4, cab-1, cah-5, cal-8, crb-1, cyp-23A1, dmsr-6, EGAP4.1, egl-13, egl-3, egl-38, egl-47, F07A5.4, F10C2.9, F10E9.10, F13D12.10, F16C3.3, F16F9.4, F19D8.2, F20A1.2, F20B6.4, F22B7.1, F22H10.6, F36G3.3, F45H10.5,
F53B1.3, F56F11.1, F57C9.6, F57H12.5, F58H1.7, fbxa-24, fbxb-70, flp-14, flp-16, fmi-1, frpr-10, frpr-18, frpr-3, frpr-5, frpr-6, frpr-9, gar-1, gar-3, gcy-34, gcy-35, glb-19, glr-1, gnrr-2, gnrr-6, H35B03.1,
hot-3, hot-4, hot-7, hpo-30, hsp-16.21, hst-3.2, igcm-4, irk-1, K01A6.6, K02E10.7, K02F2.5, K06H7.1, K09E9.1, K10D3.8, kvs-5, lgc-12, lgc-4, lgc-41, lgc-53, lgc-54, lgc-58, lgmn-1, lin-18, linc-19, linc-42,
linc-94, lron-6, M01H9.10, M01H9.4, madd-4, msa-1, nep-11, nhr-187, nhr-6, nlp-10, nlp-101, nlp-14, nlp-46, nlp-47, nlp-56, nlp-63, nlp-79, npr-11, npr-13, npr-3, npr-36, npr-4, npr-45, npr-5, nssp-13,
nssp-23, nssp-28, nssp-32, nssp-33, nssp-42, nssp-56, nssp-8, nssp-91, octr-1, pde-1, pmk-2, pros-1, R07A4.2, R11F4.2, R12B2.8, R13H7.2, rnp-9, scl-19, sftd-3, shk-1, slo-2, snt-2, snt-6, snt-7, sol-2,
somi-1, sox-2, sra-11, sre-14, sre-4, srg-65, srsy-2, srt-53, sru-20, ssr-2, sto-6, str-166, str-168, sulp-1, T04A6.1, T04A6.2, T05C1.2, T05F1.15, T05F1.7, T06F4.5, T08A9.13, tag-180, tag-89, tbx-2, tkr-1,
tsp-20, twk-17, W02B8.1, W05G11.8, Y32G9B.1, Y38H6C.8, Y43F8C.11, Y47A7.2, Y51H7BR.8, Y51H7C.3, Y57G11C.51, Y65B4A.2, Y73B3A.17, Y73B3A.2, ZC404.15, ZC449.4, zig-8, ZK863.1

Structure: RMGL
Ring interneuron
Identifier: WBbt:0005017
Parent terms: is a head neuron; is a RMG
